Organism: Candida albicans SC5314
Source: Candida Genome Database phenotype annotations

Genes whose perturbation gives this phenotype (3):
- NGT1 (Ngt1p): null, homozygous diploid, classical genetics PMID:17192409
- HXK1 (hexokinase 1): null, homozygous diploid, classical genetics PMID:11705974; null, homozygous diploid, classical genetics PMID:11298769
- NAG3 (Nag3p): null, homozygous diploid, classical genetics PMID:12076781

Phenotype: utilization of carbon source: decreased (GlcNAc)
Parent terms: is a utilization of carbon source: decreased
